Organism: Danio rerio
Source: Alliance of Genome Resources curated wild-type expression
Aspect: zebrafish anatomy

Genes expressed here (285):
- abcc6b.1: (Larval:Day 4, RNA in situ) PMID:25758222
- actn1: (Hatching:Long-pec, RNA in situ) PMID:22253474
- add1 (adducin 1 (alpha)): (Larval:Day 5, RNA in situ)
- agr2: (Larval:Day 5, RNA in situ) PMID:17175205
- ahi1: (Larval:Day 5, RNA in situ) PMID:18785627; (Pharyngula:Prim-25, RNA in situ) PMID:18785627; 3 more
- aif1l: (Hatching:Long-pec, RNA in situ); (Pharyngula:High-pec, RNA in situ)
- aldh1a3: (Larval:Day 5, RNA in situ) PMID:18262854; (Larval:Days 7-13, RNA in situ) PMID:18262854; 5 more
- ankef1a: (Larval:Protruding-mouth, RNA in situ) PMID:37367482
- atf5a: (Larval:Day 5, RNA in situ) PMID:32663618; (Hatching:Long-pec, RNA in situ) PMID:32663618; 1 more
- atf5b: (Hatching:Long-pec, RNA in situ) PMID:32663618; (Larval:Day 5, RNA in situ) PMID:32663618; 1 more
- atoh1a: (Segmentation:20-25 somites, RNA in situ) PMID:25299450
- atp11a (ATPase phospholipid transporting 11A): (Larval:Day 4, RNA in situ) PMID:32344036; (Larval:Protruding-mouth, RNA in situ) PMID:32344036
- atp11b (ATPase phospholipid transporting 11B): (Larval:Day 4, RNA in situ) PMID:32344036; (Larval:Protruding-mouth, RNA in situ) PMID:32344036
- atp1a1a.1: (Hatching:Long-pec, RNA in situ); (Larval:Protruding-mouth, RNA in situ); 1 more
- atp1b3b (ATPase Na+/K+ transporting subunit beta 3b): (Hatching:Long-pec, RNA in situ)
- atp2b1a: (Larval:Protruding-mouth, RNA in situ); (Larval:Day 5, RNA in situ); 1 more
- bdnf: (Adult, western) PMID:32806650; (Juvenile:Days 30-44, RT-PCR) PMID:32806650; 11 more
- bglap: (Larval:Days 7-13, immunohistochemistry) PMID:16458082; (Larval:Days 7-13, RNA in situ) PMID:16458082
- blm: (Pharyngula:Prim-25, RT-PCR) PMID:39857604; (Pharyngula:High-pec, RT-PCR) PMID:39857604
- bloc1s1: (Larval:Day 5, RNA in situ) PMID:29339408; (Larval:Day 4, RNA in situ) PMID:29339408
- bmp4: (Hatching:Long-pec, RNA in situ) PMID:19132125
- brca2: (Pharyngula:Prim-5, RNA in situ) PMID:20974951
- brd2a: (Larval:Day 5, RNA in situ) PMID:18402692; (Hatching:Pec-fin, RNA in situ) PMID:18402692
- brd2b: (Hatching:Pec-fin, RNA in situ) PMID:18402692; (Larval:Day 5, RNA in situ) PMID:18402692
- cabp2b: (Larval:Protruding-mouth, RNA in situ) PMID:23341937
- cacnb3b: (Larval:Protruding-mouth, RNA in situ) PMID:19035348
- cahz: (Hatching:Long-pec, RNA in situ) PMID:23565095; (Larval:Day 5, RNA in situ)
- ccn2a: (Hatching:Long-pec, RNA in situ)
- cd74a: (Hatching:Long-pec, RNA in situ) PMID:22210003
- cd74b: (Hatching:Long-pec, RNA in situ) PMID:22210003
- cd8a: (Adult, RT-PCR) PMID:31629475
- cdh11: (Pharyngula:Prim-15, immunohistochemistry) PMID:19582870
- cdh23: (Larval:Day 5, RT-PCR) PMID:25114259
- celsr1a: (Hatching:Long-pec, RNA in situ) PMID:35213071; (Larval:Protruding-mouth, RNA in situ) PMID:35213071
- cep290: (Larval:Day 5, RNA in situ) PMID:21257638
- cep41: (Larval:Protruding-mouth, RNA in situ) PMID:22246503; (Hatching:Long-pec, RNA in situ) PMID:22246503; 2 more
- cgnb: (Hatching:Long-pec, RNA in situ); (Pharyngula:High-pec, RNA in situ)
- chpf2: (Pharyngula:Prim-25, RNA in situ) PMID:23703795; (Hatching:Long-pec, RNA in situ) PMID:23703795
- chpfb: (Pharyngula:Prim-25, RNA in situ) PMID:23703795
- chsy1: (Larval:Protruding-mouth, RNA in situ) PMID:24067352
- chsy3 (chondroitin sulfate synthase 3): (Hatching:Long-pec, RNA in situ) PMID:23703795
- cldn3c: (Hatching:Long-pec, RNA in situ)
- cldne: (Pharyngula:Prim-5, RNA in situ) PMID:20014098
- clrn1: (Hatching:Long-pec, RNA in situ) PMID:24045267
- cnrip1a: (Juvenile:Days 30-44, RNA in situ) PMID:36553541; (Adult, RT-PCR) PMID:36553541
- cnrip1b: (Adult, RT-PCR) PMID:36553541
- col15a1b: (Hatching:Long-pec, RNA in situ) PMID:20549708; (Pharyngula:Prim-5, RNA in situ) PMID:20549708; 1 more
- col1a1a: (Larval:Protruding-mouth, RNA in situ) PMID:30541770
- col22a1: (Larval:Protruding-mouth, RNA in situ) PMID:30541770; (Larval:Day 4, RNA in situ) PMID:30541770
- col2a1a (collagen, type II, alpha 1a): (Hatching:Pec-fin, RNA in situ) PMID:29750247; (Hatching:Long-pec, RNA in situ) PMID:29750247; 1 more
- col4a5: (Larval:Day 4, RNA in situ) PMID:35716957
- col4a6 (collagen, type IV, alpha 6): (Larval:Day 5, RNA in situ) PMID:41092388; (Hatching:Long-pec, RNA in situ) PMID:41092388; 4 more
- col6a1: (Adult, RT-PCR) PMID:31629475
- col9a2: (Pharyngula:Prim-5, RNA in situ) PMID:26528772
- crabp2a: (Pharyngula:High-pec, RNA in situ); (Hatching:Long-pec, RNA in situ)
- cry1b (cryptochrome circadian regulator 1b): (Larval:Protruding-mouth, RNA in situ) PMID:21232144
- cry2: (Larval:Protruding-mouth, RNA in situ) PMID:21232144; (Larval:Day 4, RNA in situ) PMID:21232144
- csgalnact1a (chondroitin sulfate N-acetylgalactosaminyltransferase 1a): (Pharyngula:Prim-5, RNA in situ) PMID:23703795; (Hatching:Long-pec, RNA in situ) PMID:23703795; 1 more
- csgalnact2: (Hatching:Long-pec, RNA in situ) PMID:23703795; (Pharyngula:Prim-25, RNA in situ) PMID:23703795
- cspg4: (Pharyngula:Prim-5, RNA in situ) PMID:32240230
- cspp1a: (Hatching:Long-pec, RNA in situ) PMID:24360808
- ctbp2a: (Hatching:Long-pec, RNA in situ) PMID:15673675; (Hatching:Long-pec, RNA in situ) PMID:21350006; 4 more
- ctbp2l: (Hatching:Long-pec, RNA in situ) PMID:21350006; (Hatching:Long-pec, RNA in situ) PMID:15673675; 4 more
- cyp1a: (Hatching:Long-pec, RNA in situ) PMID:12151636
- cyp1b1: (Hatching:Long-pec, RNA in situ) PMID:28817646
- dcn: (Pharyngula:Prim-5, RNA in situ) PMID:19211552; (Hatching:Long-pec, RNA in situ) PMID:19211552
- ddt: (Hatching:Long-pec, RNA in situ) PMID:22210003
- disc1: (Larval:Protruding-mouth, RNA in situ) PMID:21859895
- dkk1b: (Hatching:Long-pec, RNA in situ) PMID:25058015
- dmxl2: (Larval:Protruding-mouth, RNA in situ) PMID:22875945
- dnajc6: (Pharyngula:Prim-5, RNA in situ) PMID:20082716
- drd1a: (Adult, RT-PCR) PMID:26674873
- drd1b: (Adult, RT-PCR) PMID:26674873
- drd2a: (Adult, RT-PCR) PMID:26674873
- drd2b (dopamine receptor D2b): (Adult, RT-PCR) PMID:26674873
- drd3: (Adult, RT-PCR) PMID:26674873
- drd4a: (Adult, RT-PCR) PMID:26674873
- drd4b: (Adult, RT-PCR) PMID:26674873
- dre-mir-183: (Larval:Protruding-mouth, RNA in situ) PMID:15919954; (Larval:Day 5, RNA in situ) PMID:15919954
- dre-mir-429: (Larval:Protruding-mouth, RNA in situ) PMID:25036163
- eif3ha: (Hatching:Long-pec, RNA in situ) PMID:20503360; (Larval:Protruding-mouth, RNA in situ) PMID:20503360
- elavl4 (ELAV like RNA binding protein 4): (Adult, RT-PCR) PMID:36553541
- elna: (Larval:Day 4, RNA in situ) PMID:17112714; (Larval:Day 5, RNA in situ) PMID:17112714
- eme1: (Pharyngula:High-pec, RT-PCR) PMID:39857604; (Pharyngula:Prim-25, RT-PCR) PMID:39857604
- emx2: (Pharyngula:Prim-5, RNA in situ) PMID:8592638
- esrp1: (Hatching:Long-pec, RNA in situ) PMID:29180615; (Pharyngula:Prim-25, RNA in situ) PMID:29180615; 1 more
- esrp2: (Pharyngula:Prim-25, RNA in situ) PMID:29180615; (Hatching:Long-pec, RNA in situ) PMID:29180615; 2 more
- eya1: (Larval:Protruding-mouth, RNA in situ) PMID:20956555
- eya4: (Adult, RT-PCR) PMID:36553541
- ezrb: (Larval:Protruding-mouth, RNA in situ) PMID:27401686
- fanci: (Pharyngula:Prim-25, RT-PCR) PMID:39857604; (Pharyngula:High-pec, RT-PCR) PMID:39857604
- fat1a (FAT atypical cadherin 1a): (Larval:Day 6, RNA in situ) PMID:15749076
- fgf8a: (Pharyngula:High-pec, RNA in situ); (Hatching:Long-pec, RNA in situ)
- fign: (Hatching:Long-pec, RNA in situ) PMID:33069857; (Larval:Protruding-mouth, RNA in situ) PMID:33069857; 1 more
- foxg1c: (Hatching:Long-pec, RNA in situ) PMID:19379839; (Larval:Day 5, RNA in situ) PMID:19379839
- foxj1b: (Hatching:Long-pec, RNA in situ) PMID:39857604
- foxm1: (Pharyngula:High-pec, RT-PCR) PMID:39857604; (Pharyngula:Prim-25, RT-PCR) PMID:39857604
- foxp1b: (Larval:Protruding-mouth, RNA in situ) PMID:17876603; (Pharyngula:Prim-25, RNA in situ) PMID:17876603; 3 more
- frem3: (Larval:Protruding-mouth, RNA in situ) PMID:19007914
- fthl27: (Hatching:Long-pec, RNA in situ); (Pharyngula:High-pec, RNA in situ)
- fzd7a (frizzled class receptor 7a): (Hatching:Long-pec, RNA in situ) PMID:19595791; (Larval:Protruding-mouth, RNA in situ) PMID:19595791
- fzd8a: (Hatching:Long-pec, RNA in situ) PMID:19595791; (Larval:Protruding-mouth, RNA in situ) PMID:19595791
- gab1: (Hatching:Long-pec, RNA in situ) PMID:29408807; (Adult, RT-PCR) PMID:36553541
- gapdh: (Adult, RT-PCR) PMID:26674873; (Adult, RT-PCR) PMID:22073277
- gata3: (Segmentation:26+ somites, RNA in situ) PMID:34033651
- gfi1aa: (Segmentation:26+ somites, RNA in situ) PMID:27432513; (Pharyngula:Prim-5, RNA in situ) PMID:27432513; 3 more
- gfi1ab: (Pharyngula:Prim-5, RNA in situ) PMID:27432513; (Segmentation:26+ somites, RNA in situ) PMID:27432513; 1 more
- gja5a: (Adult, RT-PCR) PMID:20466054
- gjb1a: (Juvenile:Days 45-89, RT-PCR) PMID:24811980
- gjb8: (Juvenile:Days 45-89, RT-PCR) PMID:24811980; (Adult, RT-PCR) PMID:20737512; 2 more
- glula: (Larval:Day 4, RNA in situ) PMID:39519113; (Larval:Protruding-mouth, RNA in situ) PMID:39519113; 2 more
- glulb: (Larval:Day 4, RNA in situ) PMID:39519113; (Larval:Protruding-mouth, RNA in situ) PMID:39519113
- gna13b: (Larval:Day 4, RNA in situ) PMID:21113681
- gnav1: (Pharyngula:Prim-5, RNA in situ) PMID:38727814
- gsdmea: (Adult, RT-PCR) PMID:36553541
- gsdmeb: (Adult, RT-PCR) PMID:36553541
- hapln1a: (Larval:Day 5, RNA in situ) PMID:24067352; (Larval:Protruding-mouth, RNA in situ) PMID:24067352; 1 more
- hars: (Hatching:Long-pec, RNA in situ) PMID:31134197
- has3: (Larval:Day 4, RNA in situ) PMID:24067352
- hdac3: (Pharyngula:High-pec, RNA in situ) PMID:26395281
- hif1al: (Hatching:Long-pec, RNA in situ) PMID:25000307; (Larval:Protruding-mouth, RNA in situ) PMID:25000307; 2 more
- hmgcra: (Adult, RT-PCR) PMID:31427568
- hmgcs1: (Adult, RT-PCR) PMID:31427568
- hmx1: (Pharyngula:Prim-25, RNA in situ) PMID:33077489; (Pharyngula:Prim-5, RNA in situ) PMID:24945320; 4 more
- hmx3a: (Pharyngula:Prim-5, RNA in situ) PMID:33077489
- hmx4: (Pharyngula:Prim-25, RNA in situ) PMID:33077489; (Pharyngula:Prim-5, RNA in situ) PMID:33077489; 3 more
- hsd20b2 (hydroxysteroid (20-beta) dehydrogenase 2): (Larval:Day 4, RNA in situ) PMID:22061621; (Pharyngula:Prim-15, RNA in situ) PMID:22061621
- hspb1: (Larval:Day 4, RNA in situ) PMID:18037593; (Hatching:Long-pec, RNA in situ) PMID:18037593; 1 more
- igfbp3: (Larval:Protruding-mouth, RNA in situ); (Larval:Day 5, RNA in situ)
- ildr1b: (Larval:Day 4, RNA in situ) PMID:24990150; (Larval:Protruding-mouth, RNA in situ) PMID:24990150; 3 more
- ildr2b: (Hatching:Long-pec, RNA in situ) PMID:18654634
- ints7: (Pharyngula:High-pec, RT-PCR) PMID:39857604; (Pharyngula:Prim-25, RT-PCR) PMID:39857604
- iqgap1: (Larval:Day 5, RNA in situ) PMID:26286209
- iqgap3: (Larval:Day 4, RNA in situ) PMID:40239295; (Larval:Protruding-mouth, RNA in situ) PMID:40239295
- irf6: (Hatching:Long-pec, RNA in situ) PMID:19013452; (Pharyngula:Prim-5, RNA in situ) PMID:19013452
- itga8: (Pharyngula:Prim-5, immunohistochemistry) PMID:28883094
- itgb7: (Adult, RT-PCR) PMID:31629475
- jag1b: (Hatching:Pec-fin, RNA in situ) PMID:23052906
- kars1: (Hatching:Long-pec, RNA in situ) PMID:34172899
- kcnq1.1: (Adult, RT-PCR) PMID:24555524
- kcnq2a (potassium voltage-gated channel subfamily Q member 2a): (Adult, RT-PCR) PMID:24555524
- kcnq2b: (Adult, RT-PCR) PMID:24555524
- kcnq3: (Adult, RT-PCR) PMID:24555524
- kcnq4: (Adult, western) PMID:24555524; (Adult, RT-PCR) PMID:24555524
- kcnq5b: (Adult, RT-PCR) PMID:24555524
- lamb1a: (Hatching:Long-pec, RNA in situ); (Pharyngula:High-pec, RNA in situ)
- lbr: (Hatching:Long-pec, RNA in situ)
- linc-tbx2b: (Pharyngula:Prim-5, RNA in situ) PMID:22196729
- lmx1bb: (Hatching:Pec-fin, RNA in situ) PMID:23052906
- lrp2a: (Hatching:Long-pec, immunohistochemistry) PMID:21379331
- lsr: (Hatching:Long-pec, RNA in situ) PMID:18654634
- lypd6: (Pharyngula:Prim-5, RNA in situ) PMID:23987510
- macf1a: (Larval:Day 5, RNA in situ) PMID:24381291
- mdh1aa: (Larval:Protruding-mouth, RNA in situ); (Hatching:Long-pec, RNA in situ)
- mettl13 (methyltransferase 13, eEF1A lysine and N-terminal methyltransferase): (Adult, RT-PCR) PMID:36553541; (Hatching:Long-pec, RNA in situ) PMID:29408807
- mib2 (MIB E3 ubiquitin protein ligase 2): (Hatching:Long-pec, RNA in situ) PMID:26519518
- mif: (Hatching:Long-pec, RNA in situ) PMID:22210003
- mir141: (Pharyngula:Prim-25, RNA in situ) PMID:25036163; (Pharyngula:Prim-5, RNA in situ) PMID:25036163; 5 more
- mir145: (Hatching:Long-pec, RNA in situ) PMID:19805048
- mir15a-1: (Hatching:Long-pec, RNA in situ) PMID:19416898
- mir194a: (Hatching:Long-pec, RNA in situ) PMID:29570699; (Larval:Protruding-mouth, RNA in situ) PMID:29570699
- mir200a: (Larval:Protruding-mouth, RNA in situ) PMID:15919954; (Larval:Protruding-mouth, RNA in situ) PMID:25036163
- mir200b: (Larval:Protruding-mouth, RNA in situ) PMID:25036163
- mir200c: (Larval:Protruding-mouth, RNA in situ) PMID:25036163
- mir429b: (Larval:Protruding-mouth, RNA in situ) PMID:25036163
- mmd: (Hatching:Long-pec, RNA in situ) PMID:22814753
- mmd2a: (Hatching:Long-pec, RNA in situ) PMID:22814753
- mmp2 (matrix metallopeptidase 2): (Pharyngula:High-pec, RNA in situ) PMID:11909536
- mms22l: (Pharyngula:High-pec, RT-PCR) PMID:39857604; (Pharyngula:Prim-25, RT-PCR) PMID:39857604
- msrb3: (Pharyngula:Prim-5, RNA in situ) PMID:26505252
- mustn1a: (Larval:Day 5, RNA in situ) PMID:27565701
- mustn1b: (Larval:Day 5, RNA in situ) PMID:27565701
- myh14: (Larval:Protruding-mouth, RNA in situ) PMID:23665442
- myo7aa: (Larval:Day 5, RNA in situ) PMID:39081296; (Hatching:Long-pec, RNA in situ) PMID:10958658; 5 more
- nap1l1: (Hatching:Long-pec, RNA in situ)
- ncoa3: (Juvenile:Days 30-44, RNA in situ) PMID:33326993; (Juvenile:Days 45-89, RNA in situ) PMID:33326993
- neurod1: (Hatching:Long-pec, RNA in situ) PMID:25948585
- nrf1: (Pharyngula:Prim-5, RNA in situ) PMID:9778497
- nsfa: (Adult, RT-PCR) PMID:22073277
- nsfb: (Adult, RT-PCR) PMID:22073277
- ntn2: (Larval:Protruding-mouth, RNA in situ) PMID:15973704
- ntrk1: (Larval:Day 5, RNA in situ) PMID:23792970
- ntrk2b: (Juvenile:Days 45-89, western) PMID:32806650; (Adult, western) PMID:32806650; 8 more
- odf3l2a: (Larval:Protruding-mouth, RNA in situ) PMID:37367482
- ofcc1: (Pharyngula:Prim-25, RNA in situ) PMID:25963169; (Hatching:Long-pec, RNA in situ) PMID:25963169
- opa3: (Larval:Day 5, RNA in situ) PMID:20627962
- or30bt1: (Larval:Days 7-13, RNA in situ) PMID:36944644
- or30bu1: (Larval:Days 7-13, RNA in situ) PMID:36944644
- or30bv1: (Larval:Days 7-13, RNA in situ) PMID:36944644
- or90b2: (Larval:Days 7-13, RNA in situ) PMID:36944644
- or90j1: (Larval:Days 7-13, RNA in situ) PMID:36944644
- otofa: (Pharyngula:Prim-5, RNA in situ) PMID:25582200; (Larval:Day 5, RNA in situ) PMID:25582200; 3 more
- otofb: (Hatching:Long-pec, RNA in situ) PMID:25582200; (Larval:Day 4, RNA in situ) PMID:25582200; 3 more
- otogl (otogelin-like): (Pharyngula:Prim-25, RNA in situ) PMID:23122586
- otop1: (Larval:Day 5, RNA in situ)
- otos: (Adult, RT-PCR) PMID:31838648
- otx1: (Pharyngula:Prim-5, RNA in situ) PMID:9007244; (Hatching:Long-pec, RNA in situ) PMID:9007244
- pafah1b1a: (Larval:Protruding-mouth, RNA in situ) PMID:19822223; (Larval:Day 5, RNA in situ) PMID:19822223
- pafah1b1b: (Larval:Day 5, RNA in situ) PMID:19822223; (Larval:Protruding-mouth, RNA in situ) PMID:19822223
- papss2b: (Hatching:Long-pec, RNA in situ)
- pax5: (Pharyngula:Prim-5, RNA in situ) PMID:33077489
- pcdh15a: (Larval:Day 6, immunohistochemistry) PMID:28219986; (Larval:Protruding-mouth, RNA in situ) PMID:15634702; 3 more
- pdcd10a: (Larval:Days 7-13, RNA in situ) PMID:20592472; (Hatching:Long-pec, RNA in situ) PMID:20592472
- pdcd10b: (Hatching:Long-pec, RNA in situ) PMID:20592472
- pdgfbb (platelet derived growth factor subunit Bb): (Adult, RT-PCR) PMID:31629475
- pho (phoenix): (Larval:Day 4, RNA in situ) PMID:19381250
- pi4kb: (Larval:Protruding-mouth, immunohistochemistry) PMID:33358777; (Larval:Protruding-mouth, RNA in situ) PMID:33358778; 1 more
- pikfyve: (Hatching:Long-pec, RNA in situ) PMID:18558518
- pkd1l1: (Larval:Day 4, RNA in situ) PMID:28271061
- pkd2: (Hatching:Long-pec, immunohistochemistry) PMID:16943304
- pkd2l1 (polycystic kidney disease 2-like 1): (Larval:Day 4, RNA in situ) PMID:28271061; (Larval:Day 5, RNA in situ) PMID:28271061
- plek (pleckstrin): (Adult, RT-PCR) PMID:36553541
- plekhh1: (Larval:Day 5, RNA in situ) PMID:17065323; (Hatching:Long-pec, RNA in situ) PMID:17065323
- pou4f1: (Adult, RT-PCR) PMID:36553541
- ppp3r1a: (Adult, RT-PCR) PMID:36553541
- ppp3r1b: (Adult, RT-PCR) PMID:36553541
- prmt9: (Hatching:Long-pec, RNA in situ) PMID:41260215; (Pharyngula:Prim-5, RNA in situ) PMID:41260215
- prps1a: (Larval:Day 5, RNA in situ) PMID:27425195
- psmc3: (Hatching:Long-pec, RNA in situ) PMID:32500975
- pvalb9: (Larval:Protruding-mouth, RNA in situ) PMID:33496845
- rab11bb: (Larval:Protruding-mouth, RNA in situ) PMID:31884948; (Hatching:Long-pec, RNA in situ) PMID:31884948
- rad17: (Pharyngula:High-pec, RT-PCR) PMID:39857604; (Pharyngula:Prim-25, RT-PCR) PMID:39857604
- rad9a: (Pharyngula:Prim-25, RT-PCR) PMID:39857604; (Pharyngula:High-pec, RT-PCR) PMID:39857604
- robo4: (Pharyngula:Prim-5, RNA in situ) PMID:17708418
- saxo2: (Larval:Protruding-mouth, RNA in situ) PMID:37367482
- septin10: (Hatching:Long-pec, RNA in situ) PMID:39672481; (Larval:Day 4, RNA in situ) PMID:39672481
- septin12: (Hatching:Long-pec, RNA in situ) PMID:39672481
- shrprbck1r: (Larval:Protruding-mouth, RNA in situ) PMID:20956555
- six1a: (Hatching:Long-pec, RNA in situ) PMID:31023879; (Segmentation:20-25 somites, RNA in situ) PMID:31023879; 1 more
- six1b: (Segmentation:20-25 somites, RNA in situ) PMID:31023879; (Hatching:Long-pec, RNA in situ) PMID:31023879; 1 more
- six2a: (Pharyngula:Prim-5, RNA in situ) PMID:18305125; (Hatching:Long-pec, RNA in situ) PMID:18305125; 3 more
- six4a: (Pharyngula:Prim-5, RNA in situ) PMID:31023879; (Segmentation:20-25 somites, RNA in situ) PMID:31023879; 1 more
- six4b: (Hatching:Long-pec, RNA in situ) PMID:31023879; (Pharyngula:Prim-5, RNA in situ) PMID:31023879; 1 more
- slc12a2: (Larval:Day 6, immunohistochemistry) PMID:19633174; (Larval:Day 4, RNA in situ) PMID:19633174; 2 more
- slc17a7a: (Larval:Day 4, RNA in situ) PMID:18305245
- slc17a8: (Larval:Day 5, RT-PCR) PMID:25114259; (Larval:Day 5, immunohistochemistry) PMID:18305245; 1 more
- slc1a3a: (Adult, RT-PCR) PMID:36553541
- slc26a5: (Larval:Days 7-13, immunohistochemistry) PMID:17272340; (Larval:Protruding-mouth, immunohistochemistry) PMID:17272340; 6 more
- slc2a2: (Larval:Protruding-mouth, RNA in situ) PMID:19458281
- slc2a3a: (Larval:Protruding-mouth, RNA in situ) PMID:19458281
- slc2a8: (Larval:Protruding-mouth, RNA in situ) PMID:19458281
- slc2a9l2: (Larval:Protruding-mouth, RNA in situ) PMID:19458281
- slc4a4b: (Larval:Protruding-mouth, RNA in situ) PMID:21123736; (Larval:Day 5, RNA in situ) PMID:21123736; 2 more
- slc5a12: (Larval:Day 5, RNA in situ) PMID:17255103
- slc5a8l: (Larval:Day 5, RNA in situ) PMID:17255103
- slx4: (Pharyngula:High-pec, RT-PCR) PMID:39857604; (Pharyngula:Prim-25, RT-PCR) PMID:39857604
- smc5: (Pharyngula:Prim-25, RT-PCR) PMID:39857604; (Pharyngula:High-pec, RT-PCR) PMID:39857604
- smox: (Larval:Protruding-mouth, RNA in situ); (Hatching:Long-pec, RNA in situ); 1 more
- smpx: (Larval:Protruding-mouth, RNA in situ) PMID:32197943
- sod2: (Hatching:Long-pec, RNA in situ) PMID:25385799
- sox10: (Hatching:Long-pec, RNA in situ) PMID:16324829
- sox21a: (Larval:Day 4, RNA in situ) PMID:21492149
- sox21b: (Larval:Day 4, RNA in situ) PMID:21492149
- sparc: (Larval:Days 7-13, RNA in situ) PMID:18784957
- srebf2: (Adult, RT-PCR) PMID:31427568; (Adult, western) PMID:31427568
- svila: (Larval:Day 4, RNA in situ) PMID:27415442
- svilc: (Larval:Day 4, RNA in situ) PMID:27415442
- synj1: (Larval:Day 5, RNA in situ) PMID:19424431
- tafa2: (Adult, RNA in situ) PMID:29339520
- tbr1b: (Larval:Day 4, RNA in situ) PMID:11118891
- tbx2a: (Hatching:Long-pec, RNA in situ) PMID:24130849
- tecta: (Larval:Day 4, RNA in situ) PMID:36092694
- tekt3: (Larval:Protruding-mouth, RNA in situ) PMID:40243732; (Larval:Day 5, RNA in situ) PMID:40243732
- tfe3b: (Hatching:Pec-fin, RNA in situ) PMID:21932325
- tgds: (Larval:Protruding-mouth, RNA in situ) PMID:41159851
- tlx2: (Pharyngula:Prim-5, RNA in situ) PMID:25568117
- tmc1: (Larval:Day 5, RT-PCR) PMID:25114259; (Adult, RT-PCR) PMID:25114259
- tmc2a: (Larval:Day 5, RT-PCR) PMID:25114259; (Adult, RT-PCR) PMID:25114259
- tmc2b: (Adult, RT-PCR) PMID:25114259; (Larval:Day 5, RT-PCR) PMID:25114259
- tomt: (Larval:Day 4, RNA in situ) PMID:28534737
- tonsl: (Pharyngula:Prim-25, RT-PCR) PMID:39857604; (Pharyngula:High-pec, RT-PCR) PMID:39857604
- tp53: (Pharyngula:Prim-25, RNA in situ) PMID:26225764
- uba3: (Adult, RT-PCR) PMID:31629475
- ugdh: (Larval:Day 5, RNA in situ) PMID:24067352
- unc5b: (Pharyngula:Prim-5, RNA in situ) PMID:17708418; (Pharyngula:Prim-5, RNA in situ) PMID:19765300
- uqcrc1: (Hatching:Long-pec, RNA in situ)
- ush1c: (Larval:Day 5, RNA in situ) PMID:21757509; (Pharyngula:Prim-5, RNA in situ) PMID:21757509
- vhl: (Larval:Protruding-mouth, RNA in situ) PMID:27777301; (Larval:Day 4, RNA in situ) PMID:27777301
- vwa2: (Larval:Day 5, immunohistochemistry) PMID:19861176; (Larval:Day 5, RNA in situ) PMID:19861176; 1 more
- wls: (Hatching:Long-pec, RNA in situ) PMID:20652957
- wnt2bb: (Hatching:Long-pec, RNA in situ) PMID:16799568
- wtip: (Pharyngula:Prim-15, RNA in situ) PMID:23213452; (Hatching:Long-pec, RNA in situ) PMID:23213452; 1 more
- wu:fc18c07: (Hatching:Long-pec, RNA in situ); (Larval:Protruding-mouth, RNA in situ)
- wu:fc24e06: (Larval:Day 5, RNA in situ)
- zfp36l1a: (Larval:Day 5, RNA in situ); (Hatching:Long-pec, RNA in situ); 1 more

Further genes annotated to more specific terms (113):
- rsph9 (radial spoke head component 9)
- dachb (dachshund b)
- pax2a (paired box 2a)
- clrn2 (clarin 2)
- cnmd (chondromodulin)
- gpc1a (glypican 1a)
- mgp (matrix Gla protein)
- scn1bb (sodium channel, voltage-gated, type I, beta b)
- otos2 (otospiralin 2)
- cdh2 (cadherin 2, type 1, N-cadherin (neuronal))
- arf1 (ARF GTPase 1)
- grxcr1a (glutaredoxin and cysteine rich domain containing 1 a)
- fscn2b (fascin actin-bundling protein 2, retinal b)
- cog4 (component of oligomeric golgi complex 4)
- otomp (otolith matrix protein)
- coch (coagulation factor C homolog, cochlin (Limulus polyphemus))
- hhip (hedgehog interacting protein)
- dre-mir-96 (microRNA 96)
- trpv4 (transient receptor potential cation channel, subfamily V, member 4)
- tbx1 (T-box transcription factor 1)
- foxi1 (forkhead box i1)
- zpld1a (zona pellucida-like domain containing 1a)
- ush2a (Usher syndrome 2A (autosomal recessive, mild))
- pdzd7a (PDZ domain containing 7a)
- lepr (leptin receptor)
- lhfpl5a (LHFPL tetraspan subfamily member 5a)
- cttnbp2 (cortactin binding protein 2)
- atp1a1a.4 (ATPase Na+/K+ transporting subunit alpha 1a, tandem duplicate 4)
- cabp1b (calcium binding protein 1b)
- tmem198ab (transmembrane protein 198ab)
- pgk1 (phosphoglycerate kinase 1)
- apoa1b (apolipoprotein A1b)
- si:ch211-80h18.1 (si:ch211-80h18.1)
- eef1a1a (eukaryotic translation elongation factor 1 alpha 1a)
- epha4b (eph receptor A4b)
- cetp (cholesteryl ester transfer protein, plasma)
- foxj1a (forkhead box J1a)
- sox9b (SRY-box transcription factor 9b)
- fgf10a (fibroblast growth factor 10a)
- pink1 (PTEN induced kinase 1)
- macf1b (microtubule actin crosslinking factor 1b)
- sfrp5 (secreted frizzled-related protein 5)
- phex (phosphate regulating endopeptidase homolog, X-linked)
- vcanb (versican b)
- mb (myoglobin)
- pcdh10b (protocadherin 10b)
- si:ch73-368j24.7
- ncs1a (neuronal calcium sensor 1a)
- ush1ga (Usher syndrome 1Ga (autosomal recessive))
- ptch1 (patched 1)
- serpina1 (serpin peptidase inhibitor, clade A (alpha-1 antiproteinase, antitrypsin), member 1)
- svild (supervillin d)
- mybpc3 (myosin binding protein C3)
- col14a1a (collagen, type XIV, alpha 1a)
- coro1b (coronin, actin binding protein, 1B)
- svilb (supervillin b)
- nbl1 (NBL1, DAN family BMP antagonist)
- otog (otogelin)
- cldna (claudin a)
- atp1a1a.5 (ATPase Na+/K+ transporting subunit alpha 1a, tandem duplicate 5)
- dacha (dachshund a)
- fgf18a (fibroblast growth factor 18a)
- rbm24a (RNA binding motif protein 24a)
- anos1a (anosmin 1a)
- vcana (versican a)
- fn1a (fibronectin 1a)
- bmp2b (bone morphogenetic protein 2b)
- fgf18b (fibroblast growth factor 18b)
- wu:fc25e12 (wu:fc25e12)
- atp1b2b (ATPase Na+/K+ transporting subunit beta 2b)
- ptges3a (prostaglandin E synthase 3a (cytosolic))
- rims2a (regulating synaptic membrane exocytosis 2a)
- ap1b1 (adaptor related protein complex 1 subunit beta 1)
- trmu (tRNA 5-methylaminomethyl-2-thiouridylate methyltransferase)
- mgat5 (alpha-1,6-mannosylglycoprotein 6-beta-N-acetylglucosaminyltransferase)
- stm (starmaker)
- hint2 (histidine triad nucleotide binding protein 2)
- adgrg6 (adhesion G protein-coupled receptor G6)
- h2ax (H2A.X variant histone)
- zgc:194210 (zgc:194210)
- trpc1 (transient receptor potential cation channel, subfamily C, member 1)
- fgf8b (fibroblast growth factor 8b)
- slc25a25a (solute carrier family 25 member 25a)
- kcnd3 (potassium voltage-gated channel subfamily D member 3)
- eml1 (EMAP like 1)
- kcng4b (potassium voltage-gated channel modifier subfamily G member 4b)
- tectb (tectorin beta)
- eno1a (enolase 1a, (alpha))
- hmx2 (H6 family homeobox 2)
- sox2 (SRY-box transcription factor 2)
- serpini1 (serpin peptidase inhibitor, clade I (neuroserpin), member 1)
- msx3 (muscle segment homeobox 3)
- ucmaa (upper zone of growth plate and cartilage matrix associated a)
- slc15a2 (solute carrier family 15 member 2)
- slmapb (sarcolemma associated protein b)
- fgf24 (fibroblast growth factor 24)
- dre-mir-182 (microRNA 182)
- mir18a (microRNA 18a)
- fgf3 (fibroblast growth factor 3)
- bmp7b (bone morphogenetic protein 7b)
- anos1b (anosmin 1b)
- hsp90aa1.2 (heat shock protein 90 alpha family class A member 1, tandem duplicate 2)
- atp1b1a (ATPase Na+/K+ transporting subunit beta 1a)
- seta (SET nuclear proto-oncogene a)
- hapln3 (hyaluronan and proteoglycan link protein 3)
- fmnl3 (formin like 3)
- pdzd7b (PDZ domain containing 7b)
- fgf17 (fibroblast growth factor 17)
- prps1b (phosphoribosyl pyrophosphate synthetase 1B)
- setb (SET nuclear proto-oncogene b)
- myo6b (myosin VIb)
- sox3 (SRY-box transcription factor 3)
- gja1b (gap junction protein alpha 1b)

Structure: inner ear
The auditory (hearing) and vestibular (balance) organ of the fish, equivalent to the inner ear of amniotes. (See Anatomical Atlas entry for ear by T. Whitfield.)
Identifier: ZFA:0000217
Synonyms: ear
Parent terms: is a anatomical entity; is a anatomical cluster; part of vestibuloauditory system
Child terms with annotated genes: macula (101); otolith organ (74); macula communis (76); endolymphatic duct (3); pars superior ear (118); pars inferior ear (42); endolymphatic sac (1)
